Organism: Sus scrofa
Source: Gene Ontology annotations
Aspect: biological process
Evidence codes: IBA biological aspect of ancestor; IEA electronic annotation

Genes annotated directly (4):
- CD1.1 (CD1 antigen): involved in, IBA
- CD1B: involved in, IBA
- CD1D (CD1d molecule): involved in, IBA; IEA
- CD1E (CD1e molecule): involved in, IBA

GO term: antigen processing and presentation, endogenous lipid antigen via MHC class Ib
The process in which an antigen-presenting cell expresses lipid antigen of endogenous origin in association with an MHC class Ib protein complex on its cell surface. Class Ib here refers to non-classical class I molecules, such as those of the CD1 family.
Identifier: GO:0048006
Synonyms: antigen presentation, endogenous lipid antigen; endogenous lipid antigen processing and presentation via MHC class Ib
Parent terms: is a antigen processing and presentation of endogenous antigen; is a antigen processing and presentation of lipid antigen via MHC class Ib
